Organism: Mus musculus
Source: miEAA, GO Annotations indirect mature

microRNAs (30):
mmu-miR-1195, mmu-miR-1199-5p, mmu-miR-129-5p, mmu-miR-136-5p, mmu-miR-155-5p, mmu-miR-17-5p, mmu-miR-188-5p, mmu-miR-297b-3p, mmu-miR-298-5p, mmu-miR-301b-3p, mmu-miR-3089-5p, mmu-miR-324-3p, mmu-miR-34b-5p, mmu-miR-363-5p, mmu-miR-425-5p, mmu-miR-466a-3p, mmu-miR-466d-3p, mmu-miR-466e-3p, mmu-miR-466f-3p, mmu-miR-466n-3p, mmu-miR-467f, mmu-miR-467g, mmu-miR-5135, mmu-miR-669f-3p, mmu-miR-669m-3p,
mmu-miR-694, mmu-miR-709, mmu-miR-758-3p, mmu-miR-876-5p, mmu-miR-9-5p

microRNA set: K48-linked polyubiquitin modification-dependent protein binding (GO:0036435)
